Organism: Mus musculus
Source: MSigDB 2026.2.Mm, Mammalian Phenotype Ontology

Members (7):
- Rras2 (RAS oncogene related 2)
- Tcirg1 (T cell, immune regulator 1, ATPase, H+ transporting, lysosomal V0 protein A3)
- Akap13 (A kinase anchor protein 13)
- Abcc4 (ATP-binding cassette, sub-family C member 4)
- Gimap5 (GTPase, IMAP family member 5)
- Prkcz (protein kinase C, zeta)
- Stk4 (serine/threonine kinase 4)

Gene set: MP_DECREASED_SPLEEN_B_CELL_FOLLICLE_SIZE
smaller than normal size of the B cell follicles in the spleen
Exact source: MP:0014348
